ZNF664 (zinc finger protein 664)
Homo sapiens, ChEA3 tissue library, skin

Content: genes co-expressed with the factor in samples of this tissue

Co-expressed genes (300):
HNRNPK, CEBPG, ANP32A, HMGN1, MARK1, PTP4A1, TCEA1, YWHAG, TAF15, DYNLL2, CMTM4, XPOT, FAM168B, HNRNPUL2, KHDRBS1, UBQLN1, XPR1, CSDE1, CANX, PTPN11, MTPN, PPP3R1, HS2ST1, YAP1, HNRNPA3,
RAD23B, PBX2, YBX1, FUBP3, SERBP1, OCRL, NUS1, SAFB, VEGFA, ATRN, H1-0, NFE2L1, STT3B, GNB1, CRKL, MACROH2A2, GALNT3, KHSRP, CHTF8, HSPA9, CTC-281F24.5, SRSF1, MAP2K1, HNRNPM, SMARCD1,
TOMM20, GDI1, CERS6, VAV2, WDR82, DSG2, FAM199X, ARF3, TOP1, LSM14B, CPD, CAMSAP2, TMEM123, G3BP2, NUCKS1, ILF3, DCAF12, NKX2-1, MDC1, JPT2, AARS1, ERRFI1, FAR1, AP2B1, ZNF853,
ODC1, CCNJ, PCDHAC2, SPIRE1, TSSK5P, HNRNPUL1, HDGF, HNRNPA1, RP11-562I5.1, RBBP8, FAM120A, OR2C3, JAG1, SREBF2, NAA50, RGP1, MIB1, RNF128, TAS2R6P, KDM1B, GANAB, ZBED4, EIF4H, ITGA3, RP11-250H24.2,
ZNF768, UBA2, NRGN, RNF145, RAG1, ALKAL1, JPH1, HYOU1, SSRP1, PTBP1, HNRNPD, NCKAP1, CLSTN1, ANP32B, RPRD1A, PLS1, UBAP1, HNRNPH3, FZD6, GCLC, FBXW11, IARS2, PDIA3, ATP2A2, CCNI,
SMG7, FLNB, CPSF7, HSPA13, SMC1A, AFDN, MTA2, NUCLEOLIN, SCYL2, PYGO2, SLC7A5, LMNB1, SLC38A1, ERICH2, ASNS, SF1, LL0XNC01-240C2.1, PPP1R8, PRRC2A, RNF138, AMMECR1L, PAX9, SRSF9, CADM4, C22orf23,
CSPG5, NEUROG2, PRPF19, NRAS, KHNYN, AREG, C1QL4, ETF1, RPS2, MARCHF5, TMED10, NUP62CL, EEF2, SEL1L3, CTAGE3P, MET, MAZ, PABPC1, RP5-862P8.2, SPX, AC005077.14, ADIPOR2, CLGN, HIRA, ITGA6,
HSPA5, PRMT6, ATF4, SERP1, HNRNPU, OXSR1, PAK2, MCIDAS, TRIM25, E2F7, LNX2, ZNF705EP, ELP1, RP11-15K19.2, RBM11, ADAM17, TNFRSF10B, UNC119B, SMARCB1, PPP2CA, JADE3, APP, HNRNPA0, CELSR1, CNOT6,
KLC2, PIP5K1A, UPP1, ATXN2L, RCC2, RPS4X, GSK3B, MANEAL, U2AF2, B3GNT5, RPL6, TSLP, USP12, EPB41L4B, MFN2, LRRC59, DCLRE1A, ZNF777, UBTF, STK39, ZBTB12, ZNF653, SEMA3C, YME1L1, AHCYL1,
NEMP1, NKX2-8, BTBD1, SENP3, UBTD2, ARHGAP19, LAMB3, HNRNPL, CHERP, JOSD1, CLDN12, LONP1, APH1A, SUN1, RB1, UBE2E1, DDIT4, NDRG1, AL034550.1, WASL, NSUN2, PLEKHA8, HEY1, SLC3A2, RAD51AP2,
FAM20B, PROSER1, HCG4P3, GUCA1B, CSNK2A1, ACTR2, NUP205, CDS1, SLAIN1, HNRNPAB, KLHL14, SYBU, ZXDB, NUP153, MCMBP, GPR107, KDM5C, PACSIN2, MCL1, KCNQ1, PHF6, LAMC2, LUC7L2, DLST, COL4A6,
CSNK1E, NOMO1, GTPBP2, TMPO, PITPNM3, PRKCSH, SESN2, RP11-364B14.3, FOXP4, RNF40, TSSK6, PRDM12, MATCAP2, CTXN1, DAZAP1, TPD52, CALM3, VAPB, PTPRF, EN2, FAM91A1, API5, UBE3C, TOX3, PHKA1
